regulation of hormone metabolic process
Gallus gallus, Gene Ontology annotations

Any process that modulates the frequency, rate or extent of the chemical reactions and pathways involving any hormone.

Identifier: GO:0032350
Synonyms: regulation of hormone metabolism
Parent terms: is a regulation of hormone levels; is a regulation of metabolic process
Regulates: regulates hormone metabolic process
Child terms with annotated genes: regulation of glucocorticoid metabolic process (8); regulation of aldosterone metabolic process (5); negative regulation of hormone metabolic process (6); positive regulation of hormone metabolic process (6); regulation of hormone biosynthetic process (13); regulation of retinoic acid biosynthetic process (1); regulation of thyroid hormone generation (2)
Aspect: biological process
Evidence codes: IEA electronic annotation

Genes annotated directly (2):
- GNB3 (G protein subunit beta 3): involved in, IEA
- TCF7L2 (transcription factor 7-like 2 (T-cell specific, HMG-box)): involved in, IEA

Further genes annotated to more specific terms (17):
ARNT, BMP2, BMP5, BMP6, DGKQ, DKK3, GATA3, GNRH1, H6PD, HIF1A, MC2R, PRMT3, REST, SLCO1C1, STC2, STUB1, WNT4
